Organism: Aspergillus nidulans FGSC A4
Source: Gene Ontology annotations
Aspect: molecular function
Evidence codes: IBA biological aspect of ancestor; IEA electronic annotation

Genes annotated directly (2):
- ANIA_03170: enables, IEA
- ANIA_06165: enables, IEA

Genes annotated directly: enables, IBA; IEA (4):
ANIA_00072, ANIA_00984, ANIA_10936, cbf5

GO term: pseudouridine synthase activity
Catalysis of the reaction: a uridine in RNA = a pseudouridine in RNA. Conversion of uridine in an RNA molecule to pseudouridine by rotation of the C1'-N-1 glycosidic bond of uridine in RNA to a C1'-C5.
Identifier: GO:0009982
Parent terms: is a intramolecular transferase activity
Child terms with annotated genes: tRNA pseudouridine synthase activity (3); snRNA pseudouridine synthase activity (2); rRNA pseudouridine synthase activity (1)
